Organism: Rattus norvegicus
Source: Rat Genome Database disease ontology annotations
Evidence codes: ISO sequence orthology

Genes annotated directly (1):
- Yrdc (yrdC N(6)-threonylcarbamoyltransferase domain containing): ISO from OMIM; ISO from ClinVar PMID:28492532

Disease: Galloway-Mowat syndrome 10
A Galloway-Mowat syndrome characterized by onset of symptoms soon after birth that has material basis in homozygous or compound heterozygous mutation in the YRDC gene on chromosome 1p34.
Identifier: DOID:0061293
Synonyms: GAMOS10; YRDC-RELATED CONDITION
Parent terms: is a autosomal recessive disease; is a Galloway-Mowat syndrome
